cerebrooculofacioskeletal syndrome 2
Homo sapiens, GenCC gene-disease validity submissions

Identifier: MONDO:0012553

Genes (1):
- ERCC2 (ERCC excision repair 2, TFIIH core complex helicase subunit): definitive (autosomal recessive, G2P) PMID:7585650 PMID:7849702
